microRNA set: hippocampal neuron apoptotic process (GO:0110088)
Species: Mus musculus
Database: miEAA, GO Annotations indirect mature

microRNAs (15):
mmu-miR-124-3p, mmu-miR-466l-5p, mmu-miR-1894-5p, mmu-miR-466i-5p, mmu-miR-17-5p, mmu-miR-466d-5p, mmu-miR-223-3p, mmu-miR-132-3p, mmu-miR-212-3p, mmu-miR-466k, mmu-miR-466f, mmu-miR-297a-5p, mmu-miR-452-3p, mmu-miR-190a-5p, mmu-miR-7b-5p
